# Crigler-Najjar syndrome

Organism: Xenopus tropicalis
Source: Alliance of Genome Resources disease annotations
Evidence codes: IEA electronic annotation

A bilirubin metabolic disorder that involves a build up of bilirubin as bilirubin is not being broken down as a result of a lack or deficiency of the enzyme uridine diphosphate glycosyltransferase (UGT).

Associated genes (2):
- ugt1a1 (UDP glucuronosyltransferase 1 family, polypeptide A1): implicated via orthology, IEA based on UGT1A1 (Hsa), Ugt1a1 (Rno); IEA based on UGT1A1 (Hsa)
- LOC116406461 (UDP-glucuronosyltransferase 1-1-like): implicated via orthology, IEA based on UGT1A1 (Hsa), Ugt1a1 (Rno); IEA based on UGT1A1 (Hsa)

Identifier: DOID:3803
Synonyms: bilirubin UDP glucuronyl transferase deficiency; Crigler Najar Syndrome; Crigler-Najjar syndrome, type I; Familial Nonhemolytic Unconjugated Hyperbilirubinemia; Hereditary Unconjugated Hyperbilirubinemia
Parent terms: is a syndrome; is a bilirubin metabolic disorder; is a Hereditary Hyperbilirubinemia
